# Global proximal tubulopathy

Organism: Homo sapiens
Source: Human Phenotype Ontology gene annotations

A type of proximal renal tubulopathy characterized by resorption defects leading to glycosuria, aminoaciduria, tubular proteinuria, renal hypophosphatemia, and urate tubular hyporeabsorption with bicarbonate loss and resulting acidosis.

Genes with this phenotype in their diseases (1):
- MPV17 (mitochondrial inner membrane protein MPV17): mitochondrial DNA depletion syndrome 6 (hepatocerebral type) (OMIM:256810, 1/1)

Identifier: HP:0012573
Parent terms: is a Proximal tubulopathy
